bone structure disease
Homo sapiens, Harmonizome dataset DISEASES Text-mining Gene-Disease Association Evidence Scores

A bone disease that has_material_basis_in an abnormality in the location or function of the skeletal structure. (Human Disease Ontology, DOID_0080010)

Set type: disease
Association: gene-disease associations from automated text-mining of biomedical literature
Measurement: association by text-mining

Genes (259):
COL6A1, IVD, LSS, ACAN, BMP2, BMP7, FTH1, CCDC34, SPX, AVPR2, NDUFB8, COL9A2, CALCA, NDUFA2, TBPL1, COL9A3, ADAMTS5, TSSK4, HTRA1, GDF5, KLK8, PTPRN2, LAX1, TMTC1, MATK,
ADAMTS4, PGRMC1, PARP15, NFYC, ADAMTS3, DCD, MMP13, AMIGO2, APLF, MMP3, FUS, TRIM68, PRRC2A, SOX9, HSF4, PSMD13, TRPC3, CANT1, LIF, QRSL1, FBXW2, SLC22A9, HGD, CYREN, VAT1,
NCOA1, IDH2, S100B, LCK, CACNA1F, PLA2G5, SDC4, IDH1, NOTCH1, GRK4, CILP, C1orf167, ADAMTS12, TGFB1, TIMP1, ADAMTS7, SETD2, FMOD, IDS, SLC22A11, NOL9, VCAN, ALPG, ALPP, ALPL,
PIAS2, BGN, BMPR2, MAPK1IP1L, SLC7A11, ARSD, JAG2, GALNS, TAC1, IFT122, BMPR1A, COL2A1, SLC35B2, SPARC, ADGRL4, BMP6, FGFR3, CRP, CD2BP2, WRNIP1, PDXK, BIN2, PARK7, MRAP, PTH,
BMPR1B, CASP9, CHST3, CD6, VDR, CTSK, ARSL, KERA, PERP, FN1, BGLAP, TIMP2, IL18RAP, COL9A1, BID, MMP1, IL1B, KMO, POMP, NOTCH2, NOTCH2NLA, LSR, PIK3C2A, DHFR, RPS6KA3,
HOPX, PSAT1, NALF2, CREM, TBX1, FGF2, MYRF, TFCP2, MIA, CYB5R3, PARP14, ENO2, MMP2, COMT, NPS, EGLN3, DST, TNF, COL11A2P1, COL11A2, PNP, THBS2, JAG1, GHR, ITK,
CTSH, ECI1, SLC26A2, FGF9, CASP3, BMP2K, HEY2, BBS4, PYCR1, DCN, PPARGC1B, EFEMP1, NUMB, CASP4, BBC3, TNKS2, HMGA2, COL11A1, ASPN, AMY2A, NGF, ADH4, TSKU, LARGE1, MARK2,
AGA, GP1BA, SHOX, HEY1, TIMP3, OR10K1, MARK3, SP7, TLR2, CALCR, CCN1, ECE1, TNFRSF1B, NDUFS4, NT5C, CLEC2A, MCRIP2, TERT, CD44, AGXT, FUT2, SETD1A, MB, CRK, POLI,
UBA52, SPAST, PIN1, EPM2A, KLF6, FICD, CFD, ATP7A, IHH, LGALS3, CYB5A, TNC, UBE2K, CHI3L1, FGF1, LIG3, RBPJ, IDUA, DNASE1, FGF8, NDUFB11, EPHA4, SIRT2, VIP, LUM,
FECH, ITGA2, TLR4, GLB1, NDUFA5, SHH, FTO, MMP9, HSD11B2, CCR1, ADH1B, GPANK1, NPY, FBL, GCH1, PRSS1, MMP14, TLR1, FASLG, ASPSCR1, LY96, HSF1, SNRNP70, COL1A2, KL,
MMP10, CNTF, PPT1, KMT2A, GOLPH3, DES, WRN, TSPO, FBLL1
